# TOLAZAMIDE

Organism: Homo sapiens
Source: Probes & Drugs

Targets (17):
- FFP: biochemical pActivity 4.47
- GAA (alpha glucosidase): biochemical pActivity 4.85
- CHRM1 (cholinergic receptor muscarinic 1): biochemical pActivity 7.95
- PTPN11 (protein tyrosine phosphatase non-receptor type 11): biochemical pActivity 5.1
- ALOX12 (arachidonate 12-lipoxygenase, 12S type): biochemical pActivity 5.15
- KCNJ10 (potassium inwardly rectifying channel subfamily J member 10): blocker
- ALOX15 (arachidonate 15-lipoxygenase): biochemical pActivity 5.29
- ALDH1A1 (aldehyde dehydrogenase 1 family member A1): biochemical pActivity 4.4
- CYP3A4 (cytochrome P450 family 3 subfamily A member 4): biochemical pActivity 4.4
- NFKB1 (nuclear factor kappa B subunit 1): biochemical pActivity 4.75
- GLA (galactosidase alpha): biochemical pActivity 5.25
- KCNJ11 (potassium inwardly rectifying channel subfamily J member 11): blocker; drug target
- MAPT (microtubule associated protein tau): biochemical pActivity 4.7
- ABCC8 (ATP binding cassette subfamily C member 8): blocker; drug target
- KDM4E (lysine demethylase 4E): biochemical pActivity 4.53
- NFO: biochemical pActivity 6.95
- FBXO3 (F-box protein 3): biochemical pActivity 4.75
